Organism: Homo sapiens
Source: Probes & Drugs

Targets (6):
- ALDH1A1 (aldehyde dehydrogenase 1 family member A1): biochemical pActivity 4.4
- MAPT (microtubule associated protein tau): biochemical pActivity 4.4
- NPC1 (NPC intracellular cholesterol transporter 1): biochemical pActivity 5.45
- RAB9A (RAB9A, member RAS oncogene family): biochemical pActivity 5.6
- SMN1 (survival of motor neuron 1, telomeric): biochemical pActivity 4.9
- TP53 (tumor protein p53): biochemical pActivity 4.75

Compound: WAY-314770
